Relations of Homo sapiens CREB3L4 in curated interaction databases, through Pathway Commons

CREB3L4 interacts with BATF3 (BIND) [PMID 12805554]; CEBPG (BIND) [PMID 12805554]; CREB3 (BIND/IntAct/BioGRID) [PMID 12805554, 25241761, 33961781]; CREB3L1 (BIND) [PMID 12805554]; CREB3L3 (BIND/BioGRID) [PMID 12805554, 33961781]; CREM (BioGRID) [PMID 16595651]; ESR1 (IntAct/BioGRID) [PMID 31527615]; ESR2 (BioGRID) [PMID 29509190]; GANAB (IntAct/BioGRID) [PMID 21988832]; GET3 (IntAct/BioGRID) [PMID 32296183]; LRRC4C (IntAct/BioGRID) [PMID 21988832]; MOV10 (BioGRID) [PMID 22658674]; NXF1 (BioGRID) [PMID 22658674]; PRKN (BioGRID) [PMID 35256949]; SLC19A3 (IntAct/BioGRID) [PMID 21988832]; SOX9 (BioGRID) [PMID 12732631].